Dnajb9
Mus musculus, miEAA, NPInter mature

microRNAs (47):
mmu-miR-295-3p, mmu-miR-467a-3p, mmu-miR-149-5p, mmu-miR-152-3p, mmu-miR-290a-3p, mmu-miR-193b-3p, mmu-miR-301a-3p, mmu-miR-1251-5p, mmu-miR-292a-3p, mmu-miR-148a-3p, mmu-miR-3064-5p, mmu-miR-302d-3p, mmu-miR-466i-3p, mmu-miR-291a-3p, mmu-miR-302a-3p, mmu-miR-331-3p, mmu-miR-721, mmu-miR-202-3p, mmu-miR-3085-3p, mmu-miR-1961, mmu-miR-130a-3p, mmu-miR-216b-5p, mmu-miR-1896, mmu-miR-291b-3p, mmu-miR-193a-3p,
mmu-miR-409-3p, mmu-miR-154-3p, mmu-miR-342-3p, mmu-miR-130c, mmu-miR-6389, mmu-miR-467b-3p, mmu-miR-19a-3p, mmu-miR-186-3p, mmu-miR-148b-3p, mmu-miR-294-3p, mmu-miR-130b-3p, mmu-miR-329-3p, mmu-miR-19b-3p, mmu-miR-466f-3p, mmu-miR-467c-5p, mmu-miR-872-3p, mmu-miR-98-5p, mmu-miR-302b-3p, mmu-miR-467d-3p, mmu-miR-301b-3p, mmu-miR-362-3p, mmu-miR-6341
